microRNA set: QPCT
Species: Homo sapiens
Database: miEAA, miRTarBase mature

microRNAs (24):
hsa-miR-769-5p, hsa-miR-4793-3p, hsa-miR-6849-3p, hsa-miR-7703, hsa-miR-6745, hsa-miR-4293, hsa-miR-4786-5p, hsa-miR-5586-3p, hsa-miR-4252, hsa-miR-4797-5p, hsa-miR-7854-3p, hsa-miR-6512-3p, hsa-miR-363-5p, hsa-miR-10a-5p, hsa-miR-10b-5p, hsa-miR-6720-5p, hsa-miR-7847-3p, hsa-miR-508-5p, hsa-miR-3689d, hsa-miR-766-3p, hsa-miR-6880-5p, hsa-miR-4725-5p, hsa-miR-6851-5p, hsa-miR-759
